Disease: 46,XX sex reversal 4
Species: Homo sapiens
Database: Rat Genome Database disease ontology annotations
Description: A 46,XX sex reversal that has material basis in heterozygous mutation in the NR5A1 gene on chromosome 9q33.3.
Identifier: DOID:0111764
Synonyms: SRXX4
Parent terms: is a autosomal dominant disease; is a 46,XX sex reversal
Evidence codes: IAGP association of genotype and phenotype

Genes annotated directly (1):
- NR5A1 (nuclear receptor subfamily 5 group A member 1): IAGP from OMIM; IAGP from ClinVar PMID:25741868
